# Reep3

Organism: Mus musculus
Source: miEAA, miRTarBase mature

microRNAs (10):
- mmu-miR-124-3p
- mmu-miR-758-3p
- mmu-miR-1839-3p
- mmu-miR-804
- mmu-miR-759
- mmu-miR-3473c
- mmu-miR-3082-5p
- mmu-miR-208a-5p
- mmu-miR-215-5p
- mmu-miR-192-5p
